GO term: regulation of chromatin organization
Species: Sus scrofa
Database: Gene Ontology annotations
Description: Any process that modulates the frequency, rate or extent of chromatin organization.
Identifier: GO:1902275
Synonyms: regulation of chromatin organisation; regulation of establishment or maintenance of chromatin architecture
Parent terms: is a regulation of cellular component organization
Regulates: regulates chromatin organization
Child terms with annotated genes: regulation of heterochromatin organization (12); negative regulation of chromatin organization (12); positive regulation of chromatin organization (2)
Aspect: biological process
Evidence codes: IBA biological aspect of ancestor; IEA electronic annotation

Genes annotated directly (1):
- SSRP1 (structure specific recognition protein 1): involved in, IBA; IEA

Genes annotated directly: involved in, IEA (5):
LOC102165761, MLLT3, LSM11, SETD5, SETD1A

Further genes annotated to more specific terms (15):
- A0A287A5G4
- CDK1 (cyclin dependent kinase 1)
- CDK2 (cyclin dependent kinase 2)
- DNMT3L (DNA methyltransferase 3 like)
- ELANE (elastase, neutrophil expressed)
- ERI1 (exoribonuclease 1)
- ERI2 (ERI1 exoribonuclease family member 2)
- ERI3 (ERI1 exoribonuclease family member 3)
- KDM1A (lysine demethylase 1A)
- KMT2A (lysine methyltransferase 2A)
- L3MBTL3 (L3MBTL histone methyl-lysine binding protein 3)
- PADI4 (peptidyl arginine deiminase 4)
- PHF2 (PHD finger protein 2)
- PHF8 (PHD finger protein 8)
- TAL1 (TAL bHLH transcription factor 1, erythroid differentiation factor)
